GO term: ribosome biogenesis
Organism: Homo sapiens
Source: Gene Ontology annotations
Aspect: biological process
Evidence codes: IBA biological aspect of ancestor; IC inferred by curator; IDA direct assay; IEA electronic annotation; IMP mutant phenotype; ISS sequence or structural similarity; NAS non-traceable author statement; TAS traceable author statement
A cellular process that results in the biosynthesis of constituent macromolecules, assembly, and arrangement of constituent parts of ribosome subunits; includes transport to the sites of protein synthesis.
Identifier: GO:0042254
Synonyms: ribosome biogenesis and assembly
Parent terms: is a ribonucleoprotein complex biogenesis
Child terms with annotated genes: ribosomal subunit export from nucleus (13); rRNA processing (204); ribosome assembly (67); ribosomal large subunit biogenesis (82); ribosomal small subunit biogenesis (111)

Genes annotated directly (21):
- BOP1: involved in, NAS PMID:16043514; IC PMID:17353269; IEA
- BYSL (bystin like): involved in, ISS
- CUL4A (cullin 4A): involved in, IMP PMID:26711351; IBA; IEA
- CUL4B (cullin 4B): involved in, IMP PMID:26711351; IBA; IEA
- DDX31 (DEAD-box helicase 31): involved in, IMP PMID:23019224; IBA
- DHX37 (DEAH-box helicase 37): involved in, IDA PMID:30582406
- FGF12 (fibroblast growth factor 12): involved in, NAS PMID:26399832
- GLUL (glutamate-ammonia ligase): involved in, IMP PMID:26711351
- GRWD1 (glutamate rich WD repeat containing 1): involved in, IDA PMID:15885502; IMP PMID:40174224; IBA
- LTV1: involved in, ISS
- NAF1 (nuclear assembly factor 1 ribonucleoprotein): involved in, IDA PMID:16618814; IEA; IBA
- NOLC1 (nucleolar and coiled-body phosphoprotein 1): involved in, NAS PMID:26399832
- NVL (nuclear VCP like): involved in, IMP PMID:15469983; IMP PMID:16782053; IBA
- PRMT3 (protein arginine methyltransferase 3): involved in, TAS
- RBIS: involved in, IMP PMID:26711351; IEA; IBA
- RPS28 (ribosomal protein S28): involved in, IMP PMID:24942156
- RRP7A (ribosomal RNA processing 7 homolog A): involved in, IMP PMID:33199730
- TCOF1: involved in, NAS PMID:26399832
- URB2: involved in, IBA
- XPO1 (exportin 1): involved in, IMP PMID:12724356
- ZNF658 (zinc finger protein 658): involved in, IMP PMID:25582195

Genes annotated directly: involved in, IEA (19):
NPM1 SBDS WDR75 NOP10 DDX47 RRS1 GAR1 WDR12 RPL7A KRR1 PES1 RCL1 IMP3 RPLP0P6 TSR1 RPLP0 BMS1 SNU13 NOC4L

Shown not to apply (1):
- ABCF1 (ATP binding cassette subfamily F member 1): involved in, IDA PMID:19570978

Complexes and other annotated entities (1):
- Ribosome biogenesis complex: involved in, NAS PMID:26399832

Further genes annotated to more specific terms (251):
NSA2, SDE2, NOP53, NOP58, EIF6, NOL7, RRP7BP, RPS15A, TEX10, WDR46, RPS12, BUD23, ZCCHC4, ESF1, NAT10, RIOK3, AFG2B, RPS7, SART1, RPS3A, DROSHA, MPV17L2, UTP25, RPS4X, FTSJ3,
MYG1, GTPBP8, RAN, FAU, AFG2A, RPS15, UTP4, RPL10L, PAK1IP1, TMA16, NMD3, RRP15, NOL8, GEMIN4, MALSU1, RPL14, UTP14A, DHX30, LTO1, METTL15, MTERF3, LAS1L, GTPBP10, RPF1, UTP6,
XRN2, RPL35A, LSG1, MCAT, EBNA1BP2, GTF3A, ZNHIT6, BRIX1, RPUSD1, EMG1, ERI3, RMRP, RPS11, EXOSC2, MDN1, RPS14, NSUN6, DIMT1, YBEY, TRMT112, RPL7L1, WDR55, METTL17, WDR74, SLX9,
RBM34, DDX49, FBLL1, WDR18, UTP14C, DCAF13, POP4, FBL, DDX18, NOP14, RPS21, AK6, ZNHIT3, RIOK2, RPS19, EIF5, FCF1, RPS24, DDX54, PIH1D1, MRM2, NSUN4, FASTKD2, LSM6, NOP56,
XRCC5, LYAR, IMP4, RBFA, RPL26, C1D, RPF2, PNO1, EXOSC8, DNTTIP2, EIF5B, NOM1, RPS27L, NOC2L, DDX55, RPL27, UTP18, TSR3, NOL9, RPL11, MTREX, PWP2, UTP15, RPL35, NOL6,
NOA1, RPS8, NOB1, REXO1, NUP88, PIH1D2, EXOSC4, EIF1AX, FDXACB1, RPSA, RPUSD2, NSUN5, RNASEL, DDX10, C1QBP, EXOSC1, RPS27A, RPS23, NSUN2, DDX27, RPS17, EXOSC3, POP1, ERI1, METTL15P1,
VCX, MIEF1, RPS6, GTPBP4, DKC1, DDX28, DDX52, RPS9, NOP16, CINP, NGDN, ZNF574, RPS27, RCC1L, MTG1, UTP11, TUFM, NGRN, UTP3, AATF, WDR36, REXO5, GTPBP6, RPS16, RPUSD3,
WDR3, PRKDC, UTP20, REXO1L1P, METTL5, PDCD2, NIP7, RPS13, RPL37, NOL10, PELP1, RRP1, RSL24D1, RPUSD4, RRP9, NOL11, METTL25B, EXOSC10, HEATR1, NDUFAB1, DDX3X, KRI1, MRM3, AIRIM, RRP1B,
NOP9, SDAD1, PPAN, NHP2, EXOSC5, RPSA2, NUP160, SPOUT1, PIN4, WDR43, SURF6, SRFBP1, EIF2A, MAK16, RPL7, PDCD11, MRM1, DHX29, RPS5, URB1, DIS3, ERI2, FSAF1, ABT1, EXOSC9,
MRTO4, RPL5, SENP3, ERAL1, EXOSC7, HEATR3, NOP2, TFB1M, MTG2, RPS19BP1, RRP36, MPHOSPH6, RPP40, MRPS2, REXO4, UTP23, MTERF4, TFB2M, PWP1, TSR2, TBL3, MPHOSPH10, EFL1, RPS25, RIOK1,
ZNF622
